Functional intestinal obstruction
Homo sapiens, Human Phenotype Ontology gene annotations

Identifier: HP:0005249
Parent terms: is a Gastrointestinal obstruction

Genes with this phenotype in their diseases (11):
- TP53 (tumor protein p53): Familial pancreatic carcinoma (ORPHA:1333, frequent)
- KRAS (KRas proto-oncogene, GTPase): Familial pancreatic carcinoma (ORPHA:1333, frequent)
- CDKN2A (cyclin dependent kinase inhibitor 2A): Familial pancreatic carcinoma (ORPHA:1333, frequent)
- ALK (ALK receptor tyrosine kinase): Ganglioneuroma (ORPHA:251992, occasional)
- ERBB3 (erb-b2 receptor tyrosine kinase 3): visceral neuropathy, familial, 1, autosomal recessive (OMIM:243180)
- BRCA2 (BRCA2 DNA repair associated): Familial pancreatic carcinoma (ORPHA:1333, frequent)
- RABL3 (RAB, member of RAS oncogene family like 3): Familial pancreatic carcinoma (ORPHA:1333, frequent)
- SMAD4 (SMAD family member 4): Familial pancreatic carcinoma (ORPHA:1333, frequent)
- BRCA1 (BRCA1 DNA repair associated): Familial pancreatic carcinoma (ORPHA:1333, frequent)
- PALLD (palladin, cytoskeletal associated protein): Familial pancreatic carcinoma (ORPHA:1333, frequent)
- PALB2 (partner and localizer of BRCA2): Familial pancreatic carcinoma (ORPHA:1333, frequent)
